GO term: glycine metabolic process
Species: Arabidopsis thaliana
Database: Gene Ontology annotations
Description: The chemical reactions and pathways involving glycine, aminoethanoic acid.
Identifier: GO:0006544
Synonyms: glycine metabolism
Parent terms: is a proteinogenic amino acid metabolic process
Child terms with annotated genes: glycine biosynthetic process (11); glycine catabolic process (9)
Aspect: biological process
Evidence codes: IDA direct assay; IEA electronic annotation

Genes annotated directly (4):
- GLDP1 (glycine decarboxylase P-protein 1): involved in, IEA
- GLDP2 (glycine decarboxylase P-protein 2): involved in, IEA
- SHM1 (serine transhydroxymethyltransferase 1): involved in, IDA PMID:21976482
- SHM2 (serine hydroxymethyltransferase 2): involved in, IDA PMID:21976482

Further genes annotated to more specific terms (16):
SHM7, AT2G04540, AT1G32470, AGT, THA2, SHM6, AT1G11860, GGT1, AT2G35120, THA1, SHM3, LIP1, AT1G60990, SHM4, GDCH, EDA36
